Kinase: KIS/UHMK1
Species: Homo sapiens
Database: PTMsigDB
Category: kinase substrate sites curated by PhosphoSitePlus

Substrates and sites (5):
- CDKN1B (cyclin dependent kinase inhibitor 1B): S10
- NCOA3 (nuclear receptor coactivator 3): S1062; T1067
- PIMREG (PICALM interacting mitotic regulator): S131
- SF1 (splicing factor 1): S80; S82
- STMN1 (stathmin 1): S38
